leukemia inhibitory factor receptor activity
Bos taurus, Gene Ontology annotations

Combining with leukemia inhibitory factor (LIF) and transmitting the signal from one side of the membrane to the other to initiate a change in cell activity.

Identifier: GO:0004923
Synonyms: LIF receptor activity
Parent terms: is a ciliary neurotrophic factor receptor activity
Aspect: molecular function
Evidence codes: IEA electronic annotation

Genes annotated directly (2):
- IL6ST (interleukin 6 cytokine family signal transducer): contributes to, IEA
- LIFR (LIF receptor subunit alpha): contributes to, IEA
